Phenotype: decreased circulating sodium level
Species: Mus musculus
Database: Mouse Genome Informatics, Mammalian Phenotype annotations of single-gene genotypes
Description: less than the normal concentration in the blood of this metallic element, the most plentiful extracellular ion in the body and the principal determinant of extracellular fluid volume
Identifier: MP:0005634
Synonyms: hyponatraemia; hyponatremia; reduced circulating sodium level
Parent terms: is a abnormal circulating sodium level; is a decreased circulating mineral level

Genes whose perturbation gives this phenotype (37):
- Aadacl4 (arylacetamide deacetylase like 4): Aadacl4<em1(IMPC)Ccpcz>/Aadacl4<em1(IMPC)Ccpcz>
- Abca16 (ATP-binding cassette, sub-family A member 16): Abca16<em1(IMPC)J>/Abca16<em1(IMPC)J>
- Abcg8 (ATP binding cassette subfamily G member 8): Abcg8<tm1b(KOMP)Wtsi>/Abcg8<tm1b(KOMP)Wtsi>
- Art1 (ADP-ribosyltransferase 1): Art1<tm1b(EUCOMM)Wtsi>/Art1<tm1b(EUCOMM)Wtsi>
- Asb5 (ankyrin repeat and SOCs box-containing 5): Asb5<em1(IMPC)Ccpcz>/Asb5<em1(IMPC)Ccpcz>
- Bms1 (BMS1, ribosome biogenesis factor): Bms1<tm1b(EUCOMM)Hmgu>/Bms1<+>
- Bsnd (barttin CLCNK type accessory beta subunit): Bsnd<tm1.1Suc>/Bsnd<tm1.1Suc> PMID:21593186
- Cldn17 (claudin 17): Cldn17<em#Prso>/Cldn17<em#Prso> PMID:35681477
- Cyrib (CYFIP related Rac1 interactor B): Cyrib<tm1b(KOMP)Wtsi>/Cyrib<+>
- Dusp4 (dual specificity phosphatase 4): Dusp4<tm1a(EUCOMM)Wtsi>/Dusp4<tm1a(EUCOMM)Wtsi>
- Dync1i2 (dynein cytoplasmic 1 intermediate chain 2): Dync1i2<tm1a(EUCOMM)Wtsi>/Dync1i2<+>
- Elk4 (ETS transcription factor ELK4): Elk4<tm1a(EUCOMM)Wtsi>/Elk4<tm1a(EUCOMM)Wtsi>
- Farsa (phenylalanyl-tRNA synthetase, alpha subunit): Farsa<tm2a(EUCOMM)Wtsi>/Farsa<+>
- Fkbp9 (FK506 binding protein 9): Fkbp9<tm1a(EUCOMM)Hmgu>/Fkbp9<tm1a(EUCOMM)Hmgu>
- Gar1 (GAR1 ribonucleoprotein): Gar1<tm1a(EUCOMM)Wtsi>/Gar1<+>
- Grin2d (glutamate receptor, ionotropic, NMDA2D (epsilon 4)): Grin2d<tm1a(EUCOMM)Wtsi>/Grin2d<tm1a(EUCOMM)Wtsi>
- Hycc1 (hyccin PI4KA lipid kinase complex subunit 1): Hycc1<em1(IMPC)Ccpcz>/Hycc1<em1(IMPC)Ccpcz>
- Mmp13 (matrix metallopeptidase 13): Mmp13<em1(IMPC)Ccpcz>/Mmp13<em1(IMPC)Ccpcz>
- Mocs2 (molybdenum cofactor synthesis 2): Mocs2<tm1b(EUCOMM)Wtsi>/Mocs2<+>
- Ndufa8 (NADH:ubiquinone oxidoreductase subunit A8): Ndufa8<tm1a(EUCOMM)Hmgu>/Ndufa8<+>
- Nfkb1 (nuclear factor of kappa light polypeptide gene enhancer in B cells 1, p105): Nfkb1<tm1a(KOMP)Wtsi>/Nfkb1<tm1a(KOMP)Wtsi>
- Niban1 (niban apoptosis regulator 1): Niban1<em1(IMPC)Ccpcz>/Niban1<em1(IMPC)Ccpcz>
- Nr3c2 (nuclear receptor subfamily 3, group C, member 2): Nr3c2<tm1Gsc>/Nr3c2<tm1Gsc> PMID:9689096
- Plet1 (placenta expressed transcript 1): Plet1<em1(IMPC)Wtsi>/Plet1<em1(IMPC)Wtsi>
- Polr2h (polymerase (RNA) II (DNA directed) polypeptide H): Polr2h<tm1.1(KOMP)Wtsi>/Polr2h<+>
- Scnn1b (sodium channel, nonvoltage-gated 1 beta): Scnn1b<tm1Wsh>/Scnn1b<tm1Wsh> PMID:9990092
- Scnn1g (sodium channel, nonvoltage-gated 1 gamma): Scnn1g<tm1Bhk>/Scnn1g<tm1Bhk> PMID:9788978
- Slc26a3 (solute carrier family 26, member 3): Slc26a3<tm1Sole>/Slc26a3<tm1Sole> PMID:17001077
- Slc35f5 (solute carrier family 35, member F5): Slc35f5<em1(IMPC)Hmgu>/Slc35f5<em1(IMPC)Hmgu>
- Slc38a10 (solute carrier family 38, member 10): Slc38a10<tm2a(EUCOMM)Wtsi>/Slc38a10<tm2a(EUCOMM)Wtsi>
- Slc4a4 (solute carrier family 4 (anion exchanger), member 4): Slc4a4<tm1Ges>/Slc4a4<tm1Ges> PMID:17192275
- Svep1 (sushi, von Willebrand factor type A, EGF and pentraxin domain containing 1): Svep1<tm1b(EUCOMM)Hmgu>/Svep1<+>
- Trim9 (tripartite motif-containing 9): Trim9<em1(IMPC)Ccpcz>/Trim9<em1(IMPC)Ccpcz>
- Txnip (thioredoxin interacting protein): Txnip<tm1Jjy>/Txnip<tm1Jjy> PMID:16254043
- Unc80 (unc-80, NALCN activator): Unc80<em1(IMPC)Tcp>/Unc80<+>
- Wnk4 (WNK lysine deficient protein kinase 4): Wnk4<tm3.1Suc>/Wnk4<tm3.1Suc> PMID:24655003
- Wwox (WW domain-containing oxidoreductase): Wwox<tm1Ria>/Wwox<tm1Ria> PMID:18487609
